Disease: retinitis pigmentosa 27
Species: Rattus norvegicus
Database: Alliance of Genome Resources disease annotations
Description: A retinitis pigmentosa that has material basis in mutation in the NRL gene on chromosome 14q11.
Identifier: DOID:0110397
Synonyms: RP27
Parent terms: is a autosomal dominant disease; is a retinitis pigmentosa
Evidence codes: IEA electronic annotation

Associated genes (1):
- Nrl (neural retina leucine zipper): implicated via orthology, IEA based on NRL (Hsa)
